additional
Homo sapiens, Harmonizome dataset GeneRIF Biological Term Annotations

Set type: biological term
Association: gene-biological term associations from literature-supported statements describing functions of genes
Measurement: association by literature curation

Genes (997):
ABCA4, ABCB1, ABCC6, ABCD1, ABCG1, ABCG2, ABL1, ACAD9, ACADVL, ACAN, ACE, ACP5, ACVRL1, ADAM10, ADAM12, ADAMTS1, ADAMTS13, ADAR, ADCYAP1, ADGRE1, ADGRE3, ADH1A, ADH1B, ADH1C, ADH4,
ADH7, ADIPOQ, ADIPQTL2, ADM, ADRB2, AGA, AGO2, AGRN, AGTR1, AHCYL1, AHI1, AHR, AHSG, AICDA, AIP, AKR1B10, AKT1, ALAS1, ALB, ALDH18A1, ALK, ALOX5, ALOX5AP, AMOTL1, ANAPC7,
ANGPT2, ANK1, ANLN, ANO1, ANXA5, APAF1, APEX1, APOA1, APOA5, APOB, APOBEC3G, APOC1, APOC3, APOE, APOH, APOL1, APP, AQP2, AQP3, AQP4, AR, ARHGEF6, ARID3C, ARMS2, ASXL1,
ATF4, ATM, ATP13A2, ATP1A1, ATP1A2, ATP1B2, ATP7B, AVP, AZF1, B3GAT1, BAK1, BCAR1, BCL2, BCL3, BCL6, BCR, BDNF, BGLAP, BIRC5, BLM, BMP1, BMP2, BMP4, BPNT2, BRAF,
BRCA1, BRCA2, BRD2, BRD4, BSG, BST2, BUB3, C1QA, C1QB, C3, C5AR1, C9orf72, CABIN1, CACNA1B, CALB2, CAPN7, CARD11, CASP1, CASP2, CASP9, CASR, CBFA2T3, CBLB, CCDC28A, CCL2,
CCND1, CCNE1, CCNK, CD160, CD1A, CD200, CD209, CD4, CD40, CD44, CD46, CD55, CD58, CD81, CDC20, CDC25C, CDC27, CDC73, CDH1, CDH13, CDH3, CDK2, CDK9, CDKN1A, CDKN1B,
CDKN2A, CDKN2B, CDX2, CEBPA, CEBPB, CEP57, CERS5, CERT1, CETP, CFH, CFLAR, CFP, CFTR, CHD7, CHEK1, CHEK2, CHGA, CHI3L1, CHL1, CHRM2, CHRM3, CHRNA3, CHRNA5, CHRNB4, CIB1,
CIC, CLDN4, CLDN6, CLSPN, CLU, CNR1, CNTN4, COL17A1, COL5A1, COL6A4P1, COL6A4P2, COL6A5, COL6A6, COL7A1, COMP, COMT, COP1, COQ8A, CPOX, CR1, CR2, CREB1, CREBBP, CREM, CRISP2,
CRISP3, CRP, CRTAP, CRTC2, CRX, CSF1, CST3, CTLA4, CTNNB1, CTNND1, CTSS, CX3CR1, CXADR, CXCL12, CXCL16, CXCL2, CXCL6, CXCL8, CXCL9, CXCR2, CXCR4, CXCR5, CYCS, CYLD, CYP11B1,
CYP17A1, CYP1A1, CYP1B1, CYP21A2, CYP27B1, CYP2C9, CYP2D6, CYP2E1, CYP3A5, DAXX, DAZ1, DBH, DCBLD2, DCN, DCXR, DDIT3, DDR1, DDX41, DEFB4A, DEL22Q11.2, DFNB33, DHX32, DIABLO, DICER1, DISC1,
DLX3, DLX5, DMD, DMPK, DNAAF4, DNMT1, DNTT, DPP10, DPP6, DRD2, DRD4, DRD5, DSC3, DST, DTNBP1, DTX3L, DUX4L1, DYNLL1, E2F1, EDN1, EDNRA, EDNRB, EFTUD2, EGFR, EGLN1,
EIF2AK3, EIF4A3, EIF4B, EIF4G1, EIF4H, ELAC2, ELAVL2, ELN, ENO2, ENPEP, EP300, EPAS1, EPCAM, EPHB4, EPHX2, EPM2A, EPO, EPOR, ERBB2, ERBB3, ERCC1, ERCC3, ERCC4, ERCC6, ERG,
ERLIN1, ERLIN2, ERO1A, ESR1, ESR2, ETV6, EXOSC10, EXT1, EXT2, EZH2, EZR, F3, F5, F8, F9, FABP3, FANCD2, FAS, FAT4, FBN1, FBXO11, FBXO7, FCGR1A, FCGR2A, FCGR2B,
FCGR2C, FCGR3A, FERMT2, FGF1, FGF2, FGFR1, FGFR2, FGFR3, FGFR4, FHIT, FHL3, FLNA, FLT1, FLT3, FLT4, FLVCR1, FMO3, FMR1, FN1, FN3K, FOXA1, FOXF1, FOXM1, FOXO3, FOXP1,
FOXP2, FOXP3, FPR1, FRAS1, FREM2, FRMD7, FTO, FUBP1, FUS, GAA, GABRB3, GALNT12, GATA1, GATA2, GATA4, GCG, GCH1, GCK, GDF15, GEMIN5, GFAP, GGT1, GH1, GHR, GHRL,
GIP, GJB2, GLA, GLRX2, GLUD1, GLUD2, GNAI1, GNAS, GNB3, GNB4, GNRHR, GP6, GPER1, GPR132, GPR179, GPR83, GPSM1, GRB2, GREB1, GRID2, GRM7, GRN, GSK3B, GSTM1, GSTP1,
GSTT1, GTF2I, GUCA1A, GZMB, H4C16, HAMP, HAX1, HBD, HERC2, HFE, HGF, HIF1A, HIF1AN, HJV, HLA-A, HLA-C, HLA-DPB1, HLA-DQB1, HLA-DRB1, HLA-E, HLA-G, HLCS, HMGCR, HMMR, HMOX1,
HNF1A, HNF1B, HNRNPD, HOXA13, HOXD13, HPGD, HRH3, HSD11B1, HSD11B2, HSD17B10, HSD17B2, HSP90B1, HSPA5, HSPA9, HSPB6, HSPG2, HTR1A, HTR1B, HTR2C, HTR3E, HTT, HYCC1, IBA57, ICAM1, ICAM3,
ICOS, ID1, IDH1, IDH2, IDO1, IFNA1, IFNB1, IFNG, IFNL1, IFNL2, IFNL3, IFNW1, IGF1, IGF1R, IGF2, IGF2BP3, IGF2R, IGFBP1, IGFBP2, IGFBP3, IGSF1, IKBKG, IKZF3, IL10, IL16,
IL17A, IL17RD, IL1B, IL1R1, IL1RN, IL2, IL21, IL2RA, IL2RB, IL6, IL6R, INA, INF2, INO80, INPPL1, INS, INSL3, IRF1, IRF3, IRF7, IRF8, IRS2, ITCH, ITGA2, ITGA2B,
ITGAL, ITGB1, ITGB3, ITGB4, ITPR2, JAK2, JMJD6, JUN, KANK1, KAT2B, KAT5, KAT8, KCNC3, KCND2, KCNH1, KCNH2, KCNIP3, KCNK9, KCNMA1, KCTD9, KDR, KIAA0319, KIF5B, KIR2DS2, KIR3DL1,
KISS1, KIT, KITLG, KLB, KLF6, KLK2, KLK3, KLK6, KLRK1, KMT2A, KRAS, KRIT1, KRT19, KRT5, L1CAM, LAMP1, LAMP2, LAMP3, LAMTOR4, LAMTOR5, LCK, LCN2, LDLR, LEF1, LEP,
LETM1, LGALS1, LGALS3, LGALS9, LGALSL, LGI4, LINC-PINT, LMNB2, LMX1B, LOXL1, LPA, LPP, LRRK2, LTB, LTF, LYZ, MAN1B1, MAOA, MAOB, MAP4K1, MAPK1, MAPK3, MAPK8IP1, MAPT, MATN3,
MBD1, MBL2, MDM2, MDM4, MECOM, MEF2C, MEFV, MFSD2A, MFSD2B, MGAT3, MGAT5, MGMT, MICA, MIF, MIR122, MIR137, MIR221, MIR222, MITF, MKI67, MLXIP, MME, MMEL1, MMP14, MMP2,
MMP3, MMP9, MOCS3, MS4A1, MSTN, MT-ATP6, MT-ND3, MT-ND4, MTA1, MTERF1, MTHFR, MUC16, MUC5AC, MUC5B, MUTYH, MVK, MXI1, MXRA5, MYB, MYC, MYD88, MYH7, MYO1C, MYO1F, MYOC,
MZF1, NAT1, NBN, NCAM1, NCF2, NDE1, NDRG1, NDUFA1, NEFH, NEFL, NEFM, NEUROD1, NEWENTRY, NF1, NFASC, NFKB1, NFKB2, NFKBIZ, NHERF1, NHLRC1, NIPBL, NKX2-5, NOD1, NOG, NOS1,
NOS1AP, NOS2, NOS3, NOTCH1, NPC1, NPPB, NPPC, NPY2R, NQO1, NR1I2, NR3C1, NR5A1, NRAS, NRF1, NRG1, NRIP1, NSD2, NTRK2, NUP98, NUSAP1, OCA2, OPA1, OPTN, ORAI1, OTX2,
P3H1, PABPN1, PAEP, PALB2, PARK7, PARP1, PATE1, PATE2, PATE3, PATE4, PAX8, PCA3, PCNA, PCSK9, PDE4B, PDGFRA, PDHX, PDIA2, PDK1, PDPN, PDX1, PDYN, PDZK1, PEAR1, PER1,
PEX19, PGAM1, PGR, PHF2, PHF6, PICALM, PIK3CA, PIN1, PINK1, PKD1, PKD2, PKM, PLA2G2A, PLA2G2D, PLA2G4D, PLA2G6, PLAT, PLAU, PLG, PMCH, PNPLA3, POC1A, POC1B, POLE, POLG,
POLL, POLR2M, PON1, POR, POT1, POU3F4, POU5F1, PPARD, PPARG, PPBP, PPIB, PPIL1, PPM1A, PPP3CB, PPP3R2, PRCP, PRDM2, PRDX6, PRKCD, PRKCH, PRKCZ, PRKD2, PRKD3, PRKN, PRL,
PRND, PRNP, PROS1, PROX1, PROZ, PRPF19, PRPH2, PRPS1, PSENEN, PSIP1, PSMB8, PTEN, PTGS2, PTK2, PTPN11, PTPN12, PTPN22, PTPRA, PTX3, RAB7A, RAC1, RAD51D, RAMP3, RAPGEF3, RAPGEF4,
RASGRF2, RASSF1, RAX, RB1, REG1B, RELA, RELB, RET, RETN, RGMA, RHOB, RHOF, RIN2, RLBP1, RNR2, ROM1, ROR2, ROS1, RPGR, RPS3, RS1, RTN4R, RUMY1, RUMY2, RUNX1,
RUNX1T1, RXFP1, RYR1, S100A4, S100A8, S100A9, S100B, S1PR1, S1PR3, SAE1, SAMHD1, SART3, SCN9A, SDC1, SDC4, SDHA, SDS, SELPLG, SEPTIN9, SERPINA1, SERPINB8, SERPINB9, SERPINE1, SERPINF2, SERPING1,
SETD7, SEZ6L, SGCE, SHARPIN, SHBG, SHC3, SHOX, SHOX2, SIGLEC8, SIRT1, SKI, SKP2, SLC11A1, SLC13A5, SLC16A1, SLC1A1, SLC22A4, SLC25A15, SLC26A3, SLC2A1, SLC2A2, SLC30A8, SLC31A1, SLC3A2, SLC45A2,
SLC4A11, SLC6A3, SLC6A4, SLC9A9, SLPI, SMAD4, SMAD7, SMC1A, SMC3, SNCA, SNRPB, SNW1, SOCS3, SOX10, SOX3, SP1, SPAG11B, SPG7, SPMIP6, SPN, SPTBN2, SRA1, SRCAP, SREBF1, SRR,
SRSF1, SRSF3, SSTR2, STAT2, STAT3, STAT5A, STAT6, STIM1, STING1, STK39, STX11, SULT1A1, SULT1E1, SUMO1, SUMO4, SYCN, SYK, SYN1, SYP, TAC1, TAC3, TAF15, TAS2R38, TBK1, TBX3,
TBXA2R, TBXT, TEK, TERC, TERF2, TERT, TES, TET2, TFAP2C, TFPI2, TFRC, TGFB1, TGFBR1, TGFBR2, TGIF1, TGM2, THAP1, THBD, THBS1, THY1, TIMP1, TINF2, TIRAP, TLN1, TLR4,
TLX1, TMEM39A, TMPRSS2, TMPRSS6, TNF, TNFRSF10B, TNFRSF10C, TNFRSF10D, TNFRSF11B, TNFRSF8, TNFSF10, TOP2A, TP53, TP53BP1, TP63, TP73, TREM1, TREX1, TRIM5, TRIT1, TRMU, TRPA1, TRPM5, TRPM8, TRPV3,
TRPV5, TRPV6, TRRAP, TSC1, TTR, TWIST1, UBA2, UBE2I, UBR5, UBXN6, UCP2, UGT1A1, UGT1A7, UGT1A9, UMOD, UMPS, UNG, USH2A, USP7, VANGL2, VASH1, VAV1, VAV3, VCP, VDAC1,
VDR, VEGFA, VHL, VIM, VIPR1, VKORC1, VRK1, VWF, WAPL, WAS, WFIKKN2, WNK1, WNT5A, WRAP53, WRN, XIAP, XPO1, YBX1, YWHAZ, ZAP70, ZIC2, ZPBP2
